Organism: Homo sapiens
Source: miEAA, MNDR precursor

microRNAs (415):
hsa-mir-532, hsa-mir-574, hsa-mir-26b, hsa-mir-361, hsa-mir-513c, hsa-let-7b, hsa-mir-504, hsa-mir-221, hsa-mir-632, hsa-mir-18b, hsa-mir-584, hsa-mir-130b, hsa-mir-19a, hsa-mir-30d, hsa-mir-1179, hsa-let-7i, hsa-mir-143, hsa-mir-184, hsa-mir-28, hsa-mir-506, hsa-mir-340, hsa-mir-323a, hsa-mir-122, hsa-mir-98, hsa-mir-339,
hsa-mir-29b-1, hsa-mir-1273c, hsa-mir-193b, hsa-mir-296, hsa-mir-320a, hsa-mir-641, hsa-mir-3940, hsa-mir-1323, hsa-mir-1245b, hsa-mir-369, hsa-mir-1286, hsa-mir-362, hsa-mir-571, hsa-mir-29c, hsa-mir-301b, hsa-mir-508, hsa-mir-485, hsa-mir-718, hsa-mir-513b, hsa-mir-148a, hsa-mir-335, hsa-mir-517c, hsa-mir-1202, hsa-mir-542, hsa-mir-642b,
hsa-mir-328, hsa-mir-193a, hsa-mir-223, hsa-mir-593, hsa-mir-409, hsa-mir-2355, hsa-mir-181d, hsa-mir-217, hsa-mir-622, hsa-mir-499b, hsa-mir-660, hsa-mir-208b, hsa-mir-378c, hsa-mir-196b, hsa-mir-511, hsa-mir-648, hsa-mir-95, hsa-mir-671, hsa-mir-378g, hsa-mir-376b, hsa-mir-497, hsa-mir-657, hsa-mir-1183, hsa-mir-410, hsa-mir-659,
hsa-mir-433, hsa-mir-21, hsa-mir-190b, hsa-mir-518b, hsa-mir-204, hsa-mir-10b, hsa-mir-527, hsa-mir-483, hsa-mir-658, hsa-mir-135b, hsa-mir-25, hsa-mir-1266, hsa-mir-425, hsa-mir-1249, hsa-mir-599, hsa-mir-552, hsa-mir-377, hsa-mir-216b, hsa-mir-489, hsa-mir-501, hsa-mir-1247, hsa-mir-99b, hsa-mir-520e, hsa-mir-182, hsa-mir-326,
hsa-mir-1231, hsa-mir-100, hsa-mir-92b, hsa-mir-200b, hsa-mir-300, hsa-mir-34a, hsa-mir-365a, hsa-mir-519e, hsa-mir-638, hsa-mir-601, hsa-mir-498, hsa-mir-1228, hsa-mir-302c, hsa-mir-215, hsa-mir-155, hsa-mir-539, hsa-mir-520a, hsa-mir-30b, hsa-mir-744, hsa-mir-422a, hsa-mir-1471, hsa-mir-3163, hsa-mir-2110, hsa-mir-575, hsa-mir-520c,
hsa-mir-518c, hsa-mir-591, hsa-mir-625, hsa-mir-126, hsa-mir-331, hsa-mir-561, hsa-mir-381, hsa-mir-186, hsa-mir-130a, hsa-mir-1296, hsa-mir-4306, hsa-mir-708, hsa-mir-655, hsa-mir-367, hsa-mir-592, hsa-mir-298, hsa-mir-663b, hsa-mir-590, hsa-let-7c, hsa-mir-765, hsa-mir-373, hsa-mir-451b, hsa-mir-642a, hsa-mir-491, hsa-mir-545,
hsa-mir-1322, hsa-mir-421, hsa-mir-372, hsa-mir-210, hsa-mir-146a, hsa-mir-147b, hsa-mir-519d, hsa-mir-302b, hsa-mir-605, hsa-mir-1909, hsa-mir-629, hsa-mir-299, hsa-mir-600, hsa-mir-192, hsa-mir-346, hsa-mir-1305, hsa-mir-500b, hsa-mir-206, hsa-mir-1229, hsa-mir-493, hsa-mir-627, hsa-mir-146b, hsa-mir-134, hsa-mir-149, hsa-mir-17,
hsa-mir-27a, hsa-mir-150, hsa-mir-595, hsa-mir-524, hsa-mir-633, hsa-mir-374a, hsa-mir-624, hsa-let-7g, hsa-mir-302e, hsa-mir-191, hsa-mir-15b, hsa-mir-374b, hsa-mir-378e, hsa-mir-615, hsa-mir-31, hsa-mir-1245a, hsa-mir-30a, hsa-mir-224, hsa-mir-183, hsa-mir-640, hsa-mir-302a, hsa-let-7d, hsa-mir-181c, hsa-mir-4257, hsa-mir-145,
hsa-mir-3148, hsa-mir-767, hsa-mir-668, hsa-mir-487a, hsa-mir-711, hsa-mir-23b, hsa-mir-1260a, hsa-mir-423, hsa-mir-152, hsa-mir-1224, hsa-mir-572, hsa-mir-216a, hsa-mir-199b, hsa-mir-185, hsa-mir-211, hsa-mir-544a, hsa-mir-646, hsa-mir-106b, hsa-mir-379, hsa-mir-345, hsa-mir-205, hsa-mir-1275, hsa-mir-519c, hsa-mir-371a, hsa-mir-202,
hsa-mir-654, hsa-mir-325, hsa-mir-151a, hsa-mir-551a, hsa-mir-510, hsa-mir-628, hsa-mir-429, hsa-mir-197, hsa-mir-142, hsa-mir-1207, hsa-mir-769, hsa-mir-200c, hsa-mir-33a, hsa-mir-324, hsa-mir-190a, hsa-mir-1271, hsa-mir-188, hsa-mir-525, hsa-mir-1227, hsa-mir-450b, hsa-mir-526b, hsa-mir-424, hsa-mir-208a, hsa-mir-137, hsa-mir-1303,
hsa-mir-520h, hsa-mir-1246, hsa-mir-198, hsa-mir-365b, hsa-mir-382, hsa-mir-603, hsa-mir-518e, hsa-mir-505, hsa-mir-323b, hsa-mir-1256, hsa-mir-494, hsa-mir-151b, hsa-mir-647, hsa-mir-652, hsa-mir-432, hsa-mir-3186, hsa-mir-500a, hsa-mir-132, hsa-mir-621, hsa-mir-34b, hsa-mir-455, hsa-mir-598, hsa-mir-517a, hsa-let-7e, hsa-mir-141,
hsa-mir-492, hsa-mir-10a, hsa-mir-612, hsa-mir-589, hsa-mir-301a, hsa-mir-33b, hsa-mir-636, hsa-mir-449c, hsa-mir-15a, hsa-mir-938, hsa-mir-518f, hsa-mir-96, hsa-mir-127, hsa-mir-1915, hsa-mir-378b, hsa-mir-378f, hsa-mir-200a, hsa-mir-454, hsa-mir-596, hsa-mir-1290, hsa-mir-337, hsa-mir-874, hsa-mir-662, hsa-mir-502, hsa-mir-330,
hsa-mir-383, hsa-mir-20b, hsa-mir-370, hsa-mir-548b, hsa-mir-520d, hsa-mir-1180, hsa-mir-650, hsa-mir-663a, hsa-mir-523, hsa-mir-942, hsa-mir-378a, hsa-mir-503, hsa-mir-637, hsa-mir-1469, hsa-mir-1258, hsa-mir-610, hsa-mir-1297, hsa-mir-302d, hsa-mir-99a, hsa-mir-1234, hsa-mir-548c, hsa-mir-1827, hsa-mir-29b-2, hsa-mir-885, hsa-mir-760,
hsa-mir-611, hsa-mir-758, hsa-mir-766, hsa-mir-212, hsa-mir-944, hsa-mir-449b, hsa-mir-499a, hsa-mir-449a, hsa-mir-608, hsa-mir-3151, hsa-mir-342, hsa-mir-630, hsa-mir-107, hsa-mir-1236, hsa-mir-519b, hsa-mir-635, hsa-mir-2861, hsa-mir-378h, hsa-mir-1293, hsa-mir-616, hsa-mir-34c, hsa-mir-490, hsa-mir-520g, hsa-mir-567, hsa-mir-488,
hsa-mir-147a, hsa-mir-214, hsa-mir-139, hsa-mir-320e, hsa-mir-18a, hsa-mir-106a, hsa-mir-187, hsa-mir-922, hsa-mir-338, hsa-mir-1301, hsa-mir-935, hsa-mir-22, hsa-mir-136, hsa-mir-30e, hsa-mir-222, hsa-mir-507, hsa-mir-376c, hsa-mir-564, hsa-mir-1181, hsa-mir-20a, hsa-mir-617, hsa-mir-411, hsa-mir-23a, hsa-mir-448, hsa-mir-484,
hsa-mir-675, hsa-mir-195, hsa-mir-451a, hsa-mir-384, hsa-mir-144, hsa-mir-154, hsa-mir-520f, hsa-mir-582, hsa-mir-570, hsa-mir-3196, hsa-mir-577, hsa-mir-297, hsa-mir-569, hsa-mir-614, hsa-mir-27b, hsa-mir-544b, hsa-mir-619, hsa-mir-302f, hsa-mir-29a, hsa-mir-661, hsa-mir-140, hsa-mir-602, hsa-mir-125a, hsa-mir-431, hsa-mir-1287,
hsa-mir-873, hsa-mir-148b, hsa-mir-520b, hsa-mir-378i, hsa-mir-557, hsa-mir-93, hsa-mir-583, hsa-mir-487b, hsa-mir-1299, hsa-mir-495, hsa-mir-452, hsa-mir-32, hsa-mir-363, hsa-mir-933, hsa-mir-522

microRNA set: Diabetic nephropathies
